Structure: hyp7
Species: Caenorhabditis elegans
Database: WormBase anatomy annotations
Description: Postembryonic large hypodermal syncytium
Identifier: WBbt:0004642
Parent terms: is a hyp7 precursor cell

Genes expressed here (1):
- lon-3 (Cuticle collagen lon-3): WBPaper00005272
